Set: CORNEAL STRUCTURE
Species: Homo sapiens
Database: Enrichr library GWAS Catalog 2025
Set type: genes mapped to variants associated with a trait
Resource: https://www.ebi.ac.uk/gwas

Genes (37):
KCNMB2, BHLHE40, TMEM248, UBXN4, RAB3GAP1, LCN12, FNDC3B, ADAMTS6, PTGDS, PMP22, SMAD3, VKORC1L1, LPAR1, MPDZ, NR3C2, ARID5B, TENT5A, SGCG, TBL1XR1, IBTK, AKAP13, CHSY1, FOXO1, TJP1, ZNF469,
ARHGAP20, COL5A1, LRRK1, BANP, RXRA, GLT8D2, COL8A2, HS3ST3B1, COL4A3, FGF9, PPP3CA, POU2AF1
